GO term: platelet activating factor catabolic process
Species: Bos taurus
Database: Gene Ontology annotations
Description: The chemical reactions and pathways resulting in the breakdown of platelet activating factor, 2-O-acetyl-1-O-octadecyl-sn-glycero-3-phosphocholine.
Identifier: GO:0062234
Synonyms: 2-O-acetyl-1-O-octadecyl-sn-glycero-3-phosphocholine catabolic process
Parent terms: is a glycerol ether catabolic process; is a platelet activating factor metabolic process; is a glycerophospholipid catabolic process
Aspect: biological process
Evidence codes: ISS sequence or structural similarity

Genes annotated directly (1):
- PLA2G7 (phospholipase A2 group VII): involved in, ISS
